Tal-1beta:ITF-2
Homo sapiens, Harmonizome dataset MotifMap Predicted Transcription Factor Targets

Set type: transcription factor
Association: target gene-transcription factor associations predicted using known transcription factor binding site motifs
Measurement: association by computational motif search

Genes (114):
- MGC34796 (sepiapterin reductase (7,8-dihydrobiopterin:NADP+ oxidoreductase) pseudogene)
- GAS1 (growth arrest specific 1)
- LOC400927
- SCN1B (sodium voltage-gated channel beta subunit 1)
- ABHD14B (abhydrolase domain containing 14B)
- LINC00678 (long independently transcribed non-coding RNA 678)
- MBNL2 (muscleblind like splicing regulator 2)
- RCAN3 (regulator of calcineurin 3)
- HSPA9 (heat shock protein family A (Hsp70) member 9)
- NEK2 (NIMA related kinase 2)
- COQ8B (coenzyme Q8B)
- PIK3C2B (phosphatidylinositol-4-phosphate 3-kinase catalytic subunit type 2 beta)
- CLVS1 (clavesin 1)
- EPSTI1 (epithelial stromal interaction 1)
- STAC2 (SH3 and cysteine rich domain 2)
- TP53 (tumor protein p53)
- PRDM1 (PR/SET domain 1)
- INAVA (innate immunity activator)
- INPP5J (inositol polyphosphate-5-phosphatase J)
- STAG2 (STAG2 cohesin complex component)
- MAST1 (microtubule associated serine/threonine kinase 1)
- ELAVL4 (ELAV like RNA binding protein 4)
- SERTAD4BP (SERTA domain containing 4B, pseudogene)
- MEIS2 (Meis homeobox 2)
- MAPK9 (mitogen-activated protein kinase 9)
- OR10V2P (olfactory receptor family 10 subfamily V member 2 pseudogene)
- RALGAPA2 (Ral GTPase activating protein catalytic subunit alpha 2)
- LOC340107
- CHD9 (chromodomain helicase DNA binding protein 9)
- CNTN1 (contactin 1)
- KLHL1 (kelch like family member 1)
- BANK1 (B cell scaffold protein with ankyrin repeats 1)
- ZC3H3 (zinc finger CCCH-type containing 3)
- DUS4L (dihydrouridine synthase 4 like)
- KLHL35 (kelch like family member 35)
- LINC02898 (long independently transcribed non-coding RNA 2898)
- BABAM2 (BRISC and BRCA1 A complex member 2)
- TNS1 (tensin 1)
- TMIGD2 (transmembrane and immunoglobulin domain containing 2)
- FOXN3-AS1 (FOXN3 antisense RNA 1)
- ATPAF2 (ATP synthase mitochondrial F1 complex assembly factor 2)
- DYNC1I2 (dynein cytoplasmic 1 intermediate chain 2)
- UBXN10 (UBX domain protein 10)
- MAP3K7CL (MAP3K7 C-terminal like)
- ANGEL1 (angel homolog 1)
- PRMT8 (protein arginine methyltransferase 8)
- ECE2 (endothelin converting enzyme 2)
- FBXL7 (F-box and leucine rich repeat protein 7)
- STK33 (serine/threonine kinase 33)
- PLCL2 (phospholipase C like 2)
- SEMA5B (semaphorin 5B)
- TCF12 (transcription factor 12)
- MAP1A (microtubule associated protein 1A)
- ATP2C1 (ATPase secretory pathway Ca2+ transporting 1)
- RPS6KA5 (ribosomal protein S6 kinase A5)
- MEX3A (mex-3 RNA binding family member A)
- NPR2 (natriuretic peptide receptor 2)
- ASB4 (ankyrin repeat and SOCS box containing 4)
- ATOH7 (atonal bHLH transcription factor 7)
- LZTS1 (leucine zipper tumor suppressor 1)
- ZBTB38 (zinc finger and BTB domain containing 38)
- ZNF592 (zinc finger protein 592)
- PDE2A (phosphodiesterase 2A)
- DRD1 (dopamine receptor D1)
- MRPL24 (mitochondrial ribosomal protein L24)
- TBR1 (T-box brain transcription factor 1)
- SLC43A1 (solute carrier family 43 member 1)
- FGF1 (fibroblast growth factor 1)
- VWA5B1 (von Willebrand factor A domain containing 5B1)
- RPRD1B (regulation of nuclear pre-mRNA domain containing 1B)
- FHIP2A (FHF complex subunit HOOK interacting protein 2A)
- NHLH1 (nescient helix-loop-helix 1)
- PHEX (phosphate regulating endopeptidase X-linked)
- COL1A2 (collagen type I alpha 2 chain)
- PDLIM4 (PDZ and LIM domain 4)
- OR52Z1 (olfactory receptor family 52 subfamily Z member 1 (gene/pseudogene))
- BMP1 (bone morphogenetic protein 1)
- TFEC (transcription factor EC)
- LINC00911 (long independently transcribed non-coding RNA 911)
- TRPM3 (transient receptor potential cation channel subfamily M member 3)
- MFNG (MFNG O-fucosylpeptide 3-beta-N-acetylglucosaminyltransferase)
- IL5RA (interleukin 5 receptor subunit alpha)
- MIR18B (microRNA 18b)
- MATN4 (matrilin 4)
- LOC100505474
- STXBP6 (syntaxin binding protein 6)
- NR5A2 (nuclear receptor subfamily 5 group A member 2)
- CDH23 (cadherin related 23)
- MIR96 (microRNA 96)
- SMIM20 (small integral membrane protein 20)
- YBX2 (Y-box binding protein 2)
- ARPP21 (cAMP regulated phosphoprotein 21)
- WWC1 (WW and C2 domain containing 1)
- LINC00658 (long independently transcribed non-coding RNA 658)
- HIVEP3 (HIVEP zinc finger 3)
- FKBP15 (FKBP prolyl isomerase family member 15)
- ZBTB20 (zinc finger and BTB domain containing 20)
- CPSF7 (cleavage and polyadenylation specific factor 7)
- MAPK12 (mitogen-activated protein kinase 12)
- HRK (harakiri, BCL2 interacting protein)
- ZC3H12C (zinc finger CCCH-type containing 12C)
- MRPL58 (mitochondrial ribosomal protein L58)
- KIAA1614 (KIAA1614)
- MIR4755 (microRNA 4755)
- THTPA (thiamine triphosphatase)
- CCDC120 (coiled-coil domain containing 120)
- EIF3H (eukaryotic translation initiation factor 3 subunit H)
- EYA2 (EYA transcriptional coactivator and phosphatase 2)
- TRAF3 (TNF receptor associated factor 3)
- NHLH2 (nescient helix-loop-helix 2)
- DLL4 (delta like canonical Notch ligand 4)
- TNIK (TRAF2 and NCK interacting kinase)
- KIRREL2 (kirre like nephrin family adhesion molecule 2)
- LOC646736 (uncharacterized LOC646736)
